mucocutaneous leishmaniasis
Xenopus laevis, Alliance of Genome Resources disease annotations

A leishmaniasis that involves a chronic inflammatory process involving the nasal, pharyngeal, and laryngeal mucosa, which can lead to extensive tissue destruction, caused by protozoan parasites belonging to the genus Leishmania. The infection is characterized by granulomatous lesion which can destroy upper respiratory tract mucosa.

Identifier: DOID:9155
Synonyms: cutaneous leishmaniasis, American; Mucocutaneous Leishmaniases; mucocutaneous leishmaniasis, American; New World cutaneous leishmaniasis
Parent terms: is a cutaneous leishmaniasis; is a upper respiratory tract disease
Evidence codes: IEA electronic annotation

Associated genes (4):
- tnf.L (tumor necrosis factor L homeolog): implicated via orthology, IEA based on TNF (Hsa)
- tnf.S (tumor necrosis factor S homeolog): implicated via orthology, IEA based on TNF (Hsa)
- lta.L (lymphotoxin alpha L homeolog): implicated via orthology, IEA based on LTA (Hsa)
- lta.S (lymphotoxin alpha S homeolog): implicated via orthology, IEA based on LTA (Hsa)
